pancreatic adenosquamous carcinoma
Homo sapiens, Alliance of Genome Resources disease annotations

A pancreatic ductal carcinoma that derives from squamous cells and gland-like cells.

Identifier: DOID:5637
Synonyms: adenosquamous carcinoma of pancreas; adenosquamous carcinoma of the pancreas
Parent terms: is a pancreatic ductal adenocarcinoma; is a adenosquamous carcinoma
Evidence codes: IMP mutant phenotype

Associated genes (1):
- TGFB2 (transforming growth factor beta 2): implicated, IMP PMID:21366804
